Organism: Rattus norvegicus
Source: Gene Ontology annotations
Aspect: biological process
Further genes annotated only to more specific terms: 1431
Evidence codes: IEA electronic annotation

Genes annotated directly (2):
- Ppef1 (protein phosphatase with EF-hand domain 1): involved in, IEA
- Ppef2 (protein phosphatase with EF-hand domain 2): involved in, IEA

GO term: detection of stimulus involved in sensory perception
The series of events involved in sensory perception in which a sensory stimulus is received and converted into a molecular signal.
Identifier: GO:0050906
Synonyms: sensory detection of stimulus; sensory perception, sensory transduction of stimulus; sensory perception, stimulus detection; sensory transduction
Parent terms: is a detection of stimulus; part of sensory perception
Child terms with annotated genes: detection of chemical stimulus involved in sensory perception (1333); detection of temperature stimulus involved in sensory perception (32); detection of light stimulus involved in sensory perception (26); detection of mechanical stimulus involved in sensory perception (57)
